Organism: Homo sapiens
Source: Enrichr library Rare Diseases AutoRIF Gene Lists
Set type: genes associated with a disease
Resource: https://amp.pharm.mssm.edu/geneshot/

Genes (20):
- CHAT (choline O-acetyltransferase)
- ABO (ABO, alpha 1-3-N-acetylgalactosaminyltransferase and alpha 1-3-galactosyltransferase)
- STS (steroid sulfatase)
- MAL (mal, T cell differentiation protein (MAL blood group))
- PIP (prolactin induced protein)
- POLE (DNA polymerase epsilon, catalytic subunit)
- FAS (Fas cell surface death receptor)
- MSC (musculin)
- AFP (alpha fetoprotein)
- SCD (stearoyl-CoA desaturase)
- MBP (myelin basic protein)
- UBC (ubiquitin C)
- KCNJ11 (potassium inwardly rectifying channel subfamily J member 11)
- GNAS (GNAS complex locus)
- NPS (neuropeptide S)
- PRKAR1A (protein kinase cAMP-dependent type I regulatory subunit alpha)
- MALL (mal, T cell differentiation protein like)
- KIN (Kin17 DNA and RNA binding protein)
- ABCC8 (ATP binding cassette subfamily C member 8)
- CFTR (CF transmembrane conductance regulator)

Set: Munchausen by proxy syndrome
